Organism: Rattus norvegicus
Source: miEAA, GO Annotations indirect mature

microRNAs (2):
rno-miR-128-3p, rno-miR-146a-5p

microRNA set: exocytic insertion of neurotransmitter receptor to postsynaptic membrane (GO:0098967)
